glycerol-3-phosphate catabolic process
Drosophila melanogaster, Gene Ontology annotations

The chemical reactions and pathways resulting in the breakdown of glycerol-3-phosphate, a phosphoric monoester of glycerol.

Identifier: GO:0046168
Synonyms: glycerol-3-phosphate breakdown; glycerol-3-phosphate catabolism; glycerol-3-phosphate degradation
Parent terms: is a glycerol-3-phosphate metabolic process; is a organophosphate catabolic process; is a carbohydrate derivative catabolic process
Aspect: biological process
Evidence codes: IEA electronic annotation

Genes annotated directly (3):
- Gpdh3 (Glycerol-3-phosphate dehydrogenase 3): involved in, IEA
- Gpdh1 (Glycerol-3-phosphate dehydrogenase 1): involved in, IEA
- Gpdh2 (Glycerol-3-phosphate dehydrogenase 2): involved in, IEA
